Organism: Homo sapiens
Source: Rat Genome Database disease ontology annotations
Evidence codes: IAGP association of genotype and phenotype

Genes annotated directly (1):
- PACS2 (phosphofurin acidic cluster sorting protein 2): IAGP from ClinVar; IAGP from OMIM; IAGP from ClinVar PMID:25741868; 1 more

Disease: developmental and epileptic encephalopathy 66
A developmental and epileptic encephalopathy characterized by onset in the first days or weeks of life of seizures, global developmental delay with hypotonia, behavioral abnormalities, and dysmorphic features or ophthalmologic defects that has material basis in heterozygous mutation in the PACS2 gene on chromosome 14q32.
Identifier: DOID:0080446
Synonyms: DEE66; early infantile epileptic encephalopathy 66; EIEE66; PACS2-RELATED CONDITION
Parent terms: is a early infantile epileptic encephalopathy; is a autosomal dominant disease; is a developmental and epileptic encephalopathy
